TGA6 binding targets (part 1 of 2)
Arabidopsis thaliana, Plant Cistrome DAP-seq (O'Malley et al. 2016)

Family: bZIP
Product: TGACG motif-binding factor 6
GEO sample: GSM1925787
Assay: DAP-seq on native, methylated leaf genomic DNA
Peaks: 13532
Target rule: peak summit from 1,000 bp upstream to 200 bp downstream of the gene start

Genes with a peak near their start (4489):
AT5G59770, AT1G10340, AT1G17345, AT4G37480, AT1G03270, AT3G07760, MYB12, ANK1, ABCG17, AT4G22235, AT4G39838, ABCB3, AT3G47020, AT3G43431, ECT5, AT1G76460, AT4G12617, ERF10, AT1G68500, AT1G07940, AT1G27860, AT2G30000, AT1G29560, AT3G51980, AT4G16670,
LHB1B2, UPF3, AT1G19680, AT5G41640, BZIP27, KMS1, SUVH1, AtkdsA1, ABCI19, AT4G26480, AT1G18871, CPI1, AT2G02610, AT3G07273, AT1G64625, KNATM, AT4G17840, AT2G15860, AT1G25550, AT5G04310, TGG3, CYCD1;1, AIG2L, IKU1, FBH4,
AT1G72110, AT3G26100, PRR1, AT5G06360, ABCA3, CEJ1, AT4G02800, AMY3, UCP3, HCEF1, AT2G03740, AT3G46630, AT2G41750, ELI3-1, AT1G77040, AT1G77780, AT5G63290, AT4G26860, emb1441, AT5G64490, AT3G58960, AT1G76185, CCP2, AT4G09150, AT1G07040,
AT5G65260, PRP2, AT5G10580, AGL30, AT5G45230, CCP1, U1A, EXPA16, AT3G29385, AT1G43580, LHCB4.3, MEF18, AT3G05430, AT5G25840, SCY2, UGT76B1, AT4G33980, AT1G18773, AT3G59580, AT5G45740, CSLA01, AT1G29060, RMA2, AT5G04610, AT5G57950,
AT5G59990, AT1G16870, MAA3, AT3G22940, CYP97A3, CIPK12, AT3G13950, AT2G18360, AT2G44310, TAS1A, BRXL1, AT3G11580, AT5G35690, BGLU43, AT2G34240, CMPG2, AT1G64130, AT1G68862, AT4G00200, AT3G25060, CIPK15, MAF3, AT5G66270, AT5G37950, AT5G07040,
AT3G21755, AT1G02660, SIP4, NUDT2, SIRANBP, AT4G14622, NF-YA5, AT2G25520, SNRK2.7, CYP72A14, AT4G13780, TBL18, LHCB6, LEA7, PPa2, AT2G25650, AT4G29590, LTO1, AT2G43610, AT4G23103, AT1G49790, MUTE, LHB1B1, AT2G35820, PROPEP3,
AT4G25330, AT1G78410, CPN60A, AT4G09530, AT5G65130, AT5G11010, HOL3, PIA1, AT2G47640, AT1G68845, DMP1, AT2G18860, AGT3, AT4G29850, AT1G72120, AT3G03180, AT1G80950, AT5G46980, AT4G11985, AT4G12170, AT1G31790, GAMMA-H2AX, GSTU25, VEL1, ABCB28,
AT5G15030, ENODL8, AT3G53320, BXL3, AT1G16810, AT2G20470, AT5G66053, MIR850, AT1G69890, TAF11b, AT3G58140, AT4G30993, AT4G22820, AT1G20132, MYB5, AT4G01985, AT2G01080, AT3G53640, AtCaN2, SCPL34, ROT3, AT5G10110, AT1G32880, AT2G16592, MIR171c,
AT3G47610, AT4G28405, AT3G02430, NAC042, AT1G15830, SCL5, AT5G55840, AAH, APK2B, AT1G21326, AT1G79160, AT2G12462, AT1G52680, XCT, BEN1, AT4G17780, AT5G37910, AT3G59710, AT3G11830, ATMPK8, AT4G25920, AT4G35610, AT3G51700, AT2G30270, AT5G23180,
AT1G33330, NAC061, AT3G04320, AT5G44270, DET3, AT1G28070, CSLE1, AT5G23470, AT3G18860, AT5G52410, AT1G06265, SMB, LCR44, AT5G66910, AT5G18190, SOFL1, AT2G25920, AT5G03140, IMPA-9, AT1G67360, HUA1, AT5G53270, AT1G22970, AT1G73970, FKD1,
AT1G70740, AT2G13900, AT5G22160, AT5G63380, AT4G17650, AT5G64500, ACLA-3, AT3G12870, AT5G48550, CRK3, ORP1C, AT3G27360, AT3G53650, AT3G44190, AT1G51645, AT1G14950, HAC5, AT3G45560, AT4G10500, ASML2, AMY1, PUM19, UKL5, AT4G22250, ATSYTF,
AT3G29680, AT4G22240, AT5G52960, AT1G19660, AT5G61560, AT1G32172, AT1G17030, AT5G63085, AT5G66330, ABO6, NTL8, AT1G12451, NF-YB5, SFH12, CPR5, AT5G03250, AT5G01910, AT5G02440, AT4G05380, AT2G04850, AT1G71840, AT2G27800, AT2G39130, MIOX4, EARLI1,
LEA18, AT5G39330, AT1G08940, AT2G41945, GLR2.4, AT3G25290, AT1G27850, AT1G23710, BZR1, AT3G53830, PRA1.E, AT1G27060, MLO8, AT4G34840, ERD2, AT3G13227, AT1G75740, TIL2, AT4G07950, AT4G39985, PGA4, CBL1, AT2G10940, AT1G18486, AT5G16740,
AT-P4H-1, AT1G32980, AT4G13840, AT3G12587, BSK11, AT4G36600, AT1G20070, AT1G26795, PDF1, AT3G13180, RAB1A, RRA2, AT3G03030, AT1G67365, AT2G18876, DAC, AT4G00390, AGP40, BAM2, AT5G03820, GATA10, CCR3, ABCG37, DMP2, COP9,
AT5G67010, sks10, PP2-A8, AT5G44320, CCR2, AT5G53240, AT1G43320, AT3G23255, AT5G58990, BGLU4, AT5G24580, AT5G24810, AT4G17680, HSL1, PNC2, AT2G38820, MYB65, AT4G25170, AT2G23400, AT4G34140, GALS2, AT1G03140, scpl20, HAC2, AT4G38810,
AT2G43018, AT2G15780, AT3G24060, ALMT9, AT2G41130, PSD2, RPL27, AT1G48750, AT2G09970, AT3G16280, AT5G54370, AT5G55670, THA2, GATA27, ATSPO11-1, GRXS13, BTI3, PIP5K6, CRY3, AT4G34690, AT5G40720, AT1G20135, AT1G05270, ZIFL1, AT3G21781,
AT3G63380, 5PTase12, AT2G44065, AT4G00895, AT2G41600, CYP71B12, AT4G33560, PERK3, AT3G18190, AT4G16230, AT5G23890, AT4G09040, AT3G21980, AT5G18740, AT5G61190, AT2G28671, AT3G50610, AT5G58575, AT1G11480, TET3, AT1G50450, AT2G21040, TTA2, AT1G45150, AT3G29633,
AT4G29200, AT2G30115, RLP22, HPR, AT2G33793, NF-YC9, ARI8, AT5G41060, AT5G26620, AT5G52610, UMAMIT22, AT5G54980, AT3G07500, AT4G31070, AT1G59960, AT1G24580, ACO3, SmD3, AT1G48912, AT3G58080, AT1G56090, VAG2, UMAMIT3, AT5G65820, AT4G11160,
MPK3, AT1G70950, AT5G46915, AT5G55180, AT4G04960, ATG8H, La2, AT3G02840, RHL2, ALP, AT5G42680, GATA15, RLP16, AT4G15830, AT3G59910, SUVH3, FHL, AT4G03610, AT3G17675, AT2G21690, TPR13, AT5G62840, GSTU20, AT5G07610, AT2G40260,
EIF3K, CDF3, AT2G32795, AT3G10815, ETC1, PLIM2b, STR18, AT4G26288, BOR4, AT5G01380, AT1G48040, hemb2, AT3G45950, AT3G22770, AT2G25430, DGD1, ATRAD17, AT2G33640, MO1, AT2G37750, AT5G59230, AT4G14500, GolS6, NRP2, RALFL25,
AT4G28420, FKBP15-1, AT1G11230, AT5G17660, AT2G29800, AT4G15700, SPHK1, AT3G12965, AT1G78230, MRL7, AT5G13900, AT1G20490, AT3G09960, AT5G28237, MCCA, FMO, AT3G16780, AT5G11990, DMC1, SSP5, AT4G22285, CNX2, AT2G31740, AT2G03300, KCO5,
AT3G03420, AT4G07965, EME1B, AT4G17690, AT1G69485, ELP2, CPK30, HAT3, TDT, AT3G08670, AT5G66780, AT3G24830, AT1G72550, AT5G18340, AT1G12660, AT2G44290, CORI3, AT5G12850, ATARCA, SHN1, MGH3, NDB2, AT3G44950, RCI2A, AT3G45530,
AT3G54970, AT2G37660, AT1G23052, ADR1-L3, AT1G24510, AT3G62422, AT2G17845, AT4G29560, PGP1, GulLO3, RPF3, AT2G31810, AT1G61370, AT5G55045, CKA3, DCL2, AT5G01300, HEMA2, STP2, RTM2, AT5G02060, AT3G47341, ILP1, AT4G11655, AT3G58450,
RANBP1, PrfB3, AT1G50000, AT3G29255, UMAMIT34, AT3G51265, CNX7, AT3G16120, UXS3, AT1G68930, AT1G04500, CRR2, MAX2, PSAE-2, AT1G17860, AT3G03280, EGY2, AT4G00610, AT5G16120, AT2G25610, TCP15, AT5G27140, AT5G57655, AT2G46495, SIB1,
PDV1, AT1G34580, AT1G55590, AT3G25727, UGT85A1, AT2G30700, AT1G27890, AT2G39210, AT5G02811, AT1G53550, mtLPD2, SEC61 BETA, AT3G57960, NAC004, AT2G17140, FRO7, WRKY67, NRAMP4, AT3G57630, AT1G60640, AT-HSFA5, AT3G57958, PCR1, AT1G18270, AT3G11110,
AT2G42388, CLE27, AT5G10820, BMY3, MIOX2, AT3G57940, AT3G26470, GSTF8, AT5G44760, AT3G45260, AT5G45840, AT5G47260, AT5G27460, AT5G44570, ATB' BETA, XTH2, AT4G28290, AT3G20640, AT1G17615, AT5G41650, SUO, AT4G05470, AT3G14160, AT5G04960, FBA4,
AT1G52342, AT2G43860, FBS1, CSP3, FC2, MPK5, AT1G55820, AT2G16210, PDIL5-1, emb2204, AT2G31432, AT4G29260, AT1G31760, AT4G02940, AT4G33625, AT1G03030, AT3G28170, AT4G35720, AT4G30490, AT5G64850, AT5G59960, AT4G16550, CSD1, AT5G58030, TAS1B,
TBL27, ACDO1, AT3G24180, PHYLLO, WIP2, AT4G33150, AT1G06070, PRK1, AT2G44230, AT3G43430, ATG8F, AT3G08820, EXO70H1, AT2G17930, POP2, NAC105, AT3G61180, AT5G03560, AT3G60150, AT1G08120, AT3G27025, BEE2, AT1G23440, GC5, AT5G26110,
AT3G02340, TRFL5, AT4G20350, LBD31, WRKY42, CP33, AT1G26200, RCA, SRG3, NIC1, AT4G01328, AT5G49990, WRKY43, CESA10, AT5G20860, PFI, AT2G19420, AT1G27420, PTAC3, AT5G08391, AT4G33490, ORA59, QWRF2, SERPIN1, AT5G46295,
ATE1, AT4G33590, AT5G49525, GAPCP-1, AT5G23360, AT1G60080, AT5G42825, CPK15, AT5G40290, EIF4A-2, AT5G18650, AT5G43540, GS1, AT3G20555, AT5G10990, LYK4, MIR863, HSI2, AT5G18450, AT2G01300, SNRK2.10, AT1G54950, AT1G68526, AT1G17545, ACR6,
MIR419, AT3G52870, AT2G16594, GBF3, CBL8, AT3G02335, AT1G79710, AT3G25660, AT3G23080, AT3G07860, AT1G04700, AT4G02210, UGT73B1, AT5G38830, CYP71B10, AT5G39535, Y14, AT2G20670, AT3G63233, ACX3, AT5G19070, AT4G36195, DUR3, AT2G15695, AT2G36145,
PDE327, AT4G32760, SCPL51, UBC35, GLR1.3, TPR2, AT1G50590, AT5G63490, AT2G42365, GSTU21, AT1G73210, AT3G05700, PUP11, XYP1, GolS5, AT5G10340, RAC2, AT2G29065, AT3G53040, AT5G01960, AT3G50560, AT5G10590, AT1G21830, UGT87A2, AT5G25754,
AT2G41342, AT2G23890, AT1G17850, AUF2, RHD6, RHS8, AT1G63290, AT2G29360, CAM3, DREB2C, EDA9, SWC2, GAT1_2.1, AT5G26060, AT4G37820, AT4G04730, AT1G27520, UMAMIT26, BUB3.1, AT5G50230, AT3G29430, AT3G26130, FPS1, RPA70C, CAT5,
AT3G53330, ACOS5, AT5G05370, AT1G16430, PYL7, TIC21, AT1G79075, RBR1, AT4G31270, AT5G44080, AT5G37240, LCR39, AT1G09330, B73, AT2G41970, MIR172a, AT5G17073, HB28, AT1G22830, ST2B, PTAC18, AtATG18a, CARB, ATG8B, SKIP5,
AT4G22635, PFD6, AT2G33855, AT3G01850, AT1G22170, AT3G10820, HIPP25, HVA22F, AT4G18090, AT5G42320, AT2G22145, AT4G35080, AT1G80120, AT5G50136, AT5G04680, AT3G51890, AT1G21680, PDV2, AT3G22690, AT5G43770, AT3G16840, EMB2654, RAPTOR2, AT4G21460, RLK,
AT1G15260, GAMMA CA1, ACA5, AT5G19680, AT1G65140, TT16, AT2G38430, AT2G40700, PIPK10, AT5G18200, AT2G40050, TAR1, AT3G05260, AT4G02320, AT5G38200, SNM1, UGT73D1, AT2G47720, HO4, AT1G53025, AT1G30580, DER1, AT1G60130, MEE48, AT3G50690,
HIS1-3, SPPL2, ALD1, GLX2-5, ATHAL3B, AT1G20310, PLDDELTA, NAC2, NIP2, AT2G36261, GSTU24, LCV2, FHY1, AT5G24790, AT3G29075, AT1G74240, AT1G80550, AT4G24204, P5CS1, AT1G12450, AT4G37510, WRKY51, PR1, MLP165, AT2G39000,
AT5G44568, AT1G75000, AT1G03440, MES16, AT2G39580, AT5G40630, GPX6, UGT73C2, XTH6, EMB3120, ALDH3I1, AT1G74390, AT1G67430, AT2G01023, HBT, RAS1, XRCC2, AT3G61755, AT5G01050, AT5G66120, AMR1, AT2G45820, ABCC5, AT1G02670, AT1G61400,
NSH3, AT5G02000, FRO3, AT3G20690, AT4G21926, AT2G22030, BLH8, AT3G21650, AT3G52130, AT4G36635, CRK41, AT3G28320, AT3G52060, MNS2, AT5G22560, ATS9, AT3G22490, AT2G40400, XBAT32, AT4G29640, FLC, AT4G16060, AT1G01490, AGL14, AT1G63830,
AAE13, AT5G37980, ABCB19, 4CL1, PLA-I{beta]2, AT5G64650, AT3G55140, AT5G44400, scpl29, AT2G37370, RABA4a, ICDH, AT1G19320, AT3G19480, AT1G19690, BSK3, AT3G23160, WPP3, AT5G51260, OCT5, AT5G03100, RAE1, MEE18, AT5G16140, ELC,
AT3G14320, MSS1, AT1G78280, HIT3, CIPK8, AT1G22010, AT3G01160, AT4G15740, AT5G14860, RSW10, ABCC13, FAD7, AT5G54870, AT4G32480, CAD5, AT2G21340, PSI-P, AT3G09540, PIMT2, AT3G61260, AT5G64980, AT3G32400, EXL2, AT2G33490, SNOR37-2,
AT4G33280, UGT73B5, PRR7, AT5G14850, HA11, AT5G63080, NHO1, AT1G69350, AT5G16980, AT3G49190, AT4G16695, AT3G57930, AT4G01865, AT2G46550, MTA, AT3G12190, AT3G15220, AT1G54310, emb2735, AT1G28650, CBF4, PRR3, AT3G09950, AT1G12870, AT1G18770,
MYB63, AT5G66480, AT1G70900, SEN1, AT5G65300, IPP1, ALF4, IAGLU, AT1G70430, WIH2, AACT1, TI2, AT4G35160, ABCE1, AT3G59765, AT5G14650, AlaAT1, AT4G14695, ARI15, AT3G10510, AT1G02020, AT2G04395, SULTR3;1, AT4G36860, AT3G60440,
AT1G14549, AT5G14011, AT3G60290, AT1G23700, PMSR4, AT1G07280, BPC3, AT3G06210, FRL2, MVD1, GDPD2, SEOR1, AT2G31600, AT3G13230, AT5G10070, ABCC2, AT1G22110, AT5G64710, AT2G18370, NAC006, TAO1, AT1G52600, PMEI5, AT2G03250, TSPO,
FZF, RPL10B, PP2AA2, TTL4, LSU1, AHG1, SESA5, TBP2, AT4G09110, AT2G36780, AT5G49152, CLT1, AT5G49560, AT5G44530, AT5G02570, AT3G06750, AT3G58290, AT2G22580, MIR845b, AT4G30060, ATG13, EXLA1, AT1G28720, AT3G52760, ABCA4,
SLOMO, AT4G19760, AT4G16410, LOG5, AT4G01335, AT4G29390, MEE65, APK1A, AT5G51980, AT5G03350, SPPL3, AT5G04750, AT3G13800, AT3G20980, RVE1, AT4G00752, MEF20, AT1G09800, HAT2, AT4G27850, AT5G15340, AT4G28030, AT4G36550, AT5G41850, AT3G62360,
ATI1, HUB1, AT5G05310, FLR1, AT4G00893, AT1G24530, IQD13, AT2G21960, SYP61, AT3G52905, AT1G72855, AT3G48240, AT4G26830, AT1G04420, AT2G45590, AT1G08410, NTMC2T5.1, CYCD7;1, AT1G32160, AT1G60095, ZIP4, Lhca5, AT3G56750, EMB1873, PID,
AT5G09800, CYP81D11, COQ3, EXO70H7, AT3G56360, AT5G64230, RUS5, AT5G06670, LDOX, AT1G61440, ckl8, AT1G09920, AT1G29020, AT5G20670, AT2G28625, AT5G17795, AT4G28800, AT4G01130, VCS, AT2G31290, TOC132, AT4G13490, AT2G36970, AT3G25160, AT4G25260,
AT4G27590, AMT1;5, AT5G65370, AT3G53600, AT1G14550, AT5G60710, WAV2, AT3G06330, AT3G01860, AT4G08760, BAG2, OTP87, ORG1, CYP79F1, AT1G06610, SP1L3, OZF1, AT3G42148, ZAR1, ABCG34, AT3G57970, AT4G08330, AT3G10526, FZL, AT1G72852,
TBL42, LBD20, AT5G50115, AT1G58310, AT5G51280, AT2G37870, EXO70H3, HST, AT3G16160, HSFB2A, Tic22-III, GH9B14, AT2G42060, AT1G31390, AT1G62935, AT4G20700, SPA1, AT1G74370, AT3G12430, AT1G55210, AT3G19080, APC11, AT2G39782, ALL1, AT2G42910,
AT2G20170, AT1G78070, AT5G25570, AT4G36790, ATS2, AT3G09690, PME1, HFR1, AT1G70340, AT1G23100, AT5G39730, AT3G12370, AT1G20460, AT1G80580, ETFQO, AAP7, AT3G07510, TBL22, AT4G14145, AT5G53500, KRP6, TSB2, AT5G04347, DEAR2, LHT2,
AT5G55570, STY17, FZR3, AT4G17540, AT2G41190, AT3G53400, PIN7, AT1G26460, AT4G14020, AT1G12938, CPK9, AT5G53440, RPB5E, AT5G27260, BOA, AT2G13272, AT5G37310, AT1G12050, SLAH4, HGO, AT1G73980, AT1G28080, AT5G55110, KCO2, NAC065,
AT3G49840, AT5G19960, LBA1, AT2G42450, AT4G36052, AT1G12600, AT3G61723, GH9B13, AT1G77420, AT3G06310, MIR420, AT5G54760, AT1G01225, STY8, AT3G13930, AT5G49280, AT4G25400, AT4G38040, AT3G26935, ZCF37, AGL103, AT2G02630, AT2G29820, YUC11, ABCB17,
AT3G12545, AT2G46940, AT4G21445, AT1G04340, AT1G30730, EC1.2, GSTU19, AT4G35670, AT1G70250, AT2G29500, LPPgamma, AT4G14620, AT1G14670, AT3G22250, NHX3, AT4G16140, AT1G77280, AT3G62940, AT1G04501, AT1G17570, AT2G37810, AT4G18820, AT5G38710, HBP5, AT1G12211,
AT5G17100, HB16, AT3G47010, AT5G64250, TOZ, AGD5, ROPGEF7, AT1G03940, AT2G14520, AT2G47830, AT4G23882, ABCA5, AT1G20300, CYP72A13, AAE16, AT2G17150, APR3, AT5G46920, AT1G16310, FLA18, AT5G49540, VTC5, AT5G55950, EXLA2, AT2G21510,
AT1G64255, BSK10, TAS3, AT2G28270, HDG3, AT1G77910, UGT85A4, AT3G63450, AT3G28510, SCPL45, DOGT1, GPAT2, AT1G44000, AT1G27090, ERF12, AT3G58440, WRKY31, ARP5, CSLG1, CYP72A15, AT3G16020, TRM25, MYB61, NAC070, KU80,
VPS24.1, XIG, AT5G38460, AT1G71180, AT4G13400, PLL3, AT2G19210, AT3G24820, EX1, AT3G28370, SAUR9, SHOT1, AT4G14272, AT4G08967, PEPC1, JAZ3, MIR156h, AT1G03510, AT3G57890, AT4G33180, RDR1, TPS7, LPA1, AT4G21570, PSBO2,
PP5.2, AGC2-1, AT2G38823, AT5G48690, AT5G63130, PTB2, AT5G02860, AT4G22620, AT4G16630, AT5G01800, RH8, AT5G05550, EXT10, UVR3, GGH3, IWS1, UBC9, MED9, MIR836, AT5G01790, AT2G18735, AT1G72800, GCN2, ERF15, AT4G16447,
AT2G29628, AT2G20250, AT5G35695, AT3G53440, AT5G06180, CYP89A5, AT1G14330, RABA1c, AT4G17215, UGT89B1, AT5G53110, MGL, MIR398b, IMPA-1, AT5G37840, PRN, FNR2, ABCG40, AT5G42500, AT3G60490, AT4G27980, GAE2, AT3G27680, AT5G02520, RS40,
Fes1A, ILL2, AT4G19570, ACR10, PLL5, BAP2, AT1G09660, AT3G50685, AT4G05497, IBM1, AT3G61960, AT5G66430, DAL1, FOLB2, AT4G26710, CKX7, ZAT11, EMB269, TTL, SUE4, JP630, AT2G26882, EMB2083, AT4G18920, AT2G23790,
HB-7, AT1G64010, RAP2.7, AT1G55830, AT3G51340, AT3G15860, AT2G47210, AT5G23520, AT5G52430, TT12, AT5G25530, AT3G62097, ENODL7, VHP2;2, AGL75, AT2G35410, AT3G56770, PEN3, NAC062, AT3G24517, PROT2, AT5G37380, DAA1, PD1, FBP,
AT3G13510, AT3G07850, HTB11, AT4G01330, AT4G23050, AT2G20790, AT5G48675, AT2G25740, AT1G03990, AT1G72620, AT2G42780, AT5G61180, AT4G17900, AT1G05660, AT1G10385, AT3G20898, MAPKKK18, JAL22, AT2G39170, GolS1, AT5G65925, RECA3, AOC3, AT3G05155, RIPK,
AT3G43583, RALFL32, AT3G50651, AT3G14830, AT4G01810, AT1G01890, AT1G64050, MPK20, AT1G67540, SCPL12, AT4G25180, AT3G01570, AT5G57010, AT4G08876, AT5G24640, AT1G25570, TRX-M4, ROP9, FUT4, AT3G06480, AT3G16530, AT3G29305, AT2G37240, AT2G31800, PGAZAT,
AT4G20250, AT4G15563, AT1G18335, AT3G22560, AT5G25040, AT5G65380, AT5G56190, CCoAOMT1, AT5G01990, AT1G59885, AT5G47210, TOC1, AT5G52140, AT1G15810, AT2G34340, AT4G24530, BHLH92, AT1G05805, MIR416, GAPA-2, ANTR2, AT3G22670, AT3G15930, RH1, PRPL28,
NUDX25, UMAMIT11, AT3G11800, AT5G16240, OVA5, CYP705A20, TIM17-1, TPR6, AT3G60200, AT59, BBX10, AT1G25375, AT3G42160, AT4G19130, NP3, SARA1A, PE11, AT2G44304, EIF4A1, AT1G19200, AT5G25930, EXT-like, AT2G45720, AT1G73560, AT3G48237,
PLP3a, MBD7, CRK23, AT1G14910, PFK2, AT1G80230, AT4G27250, HA7, AT4G16500, LHCB2.2, AT4G28310, AT1G48800, AT5G56560, C/VIF1, PAP24, TET13, AT3G04330, AT2G44030, AT1G78450, AT2G48020, AT5G38195, AT1G26450, AT1G06135, AT1G74860, AT4G12115,
PBS2, AT5G43550, AT1G48820, AT1G67250, AT5G54860, PnsB2, AT4G26810, SYP43, AT4G18940, CNGC1, AT2G13125, AT1G64760, AT2G10450, AT1G22810, AT2G35910, PI4K GAMMA 7, AT3G13940, AT4G15840, AT2G22900, AT1G51860, CYP96A9, AT1G65240, CRR22, AT1G72410, AT2G39920,
AT4G05095, scpl23, AT1G19840, EXPA2, AT3G56870, PTAC16, AT5G07860, AT4G32440, AT1G56145, DPMS3, AAE14, LEA4-5, AT5G13500, AT1G30640, RLP1, AT4G10700, TEL2, AT1G70949, AT1G56220, AT3G52690, AT3G63230, AT2G43240, PSY1, AT3G44428, AT3G30160,
AT4G28400, emb1379, AT3G15180, ABC4, AT1G73480, LCB1, AT4G24110, AT3G13650, AT1G42700, AT1G14205, AT1G15120, AT3G15251, AT3G24190, MTPA1, 4CL2, SQD1, CLPX, AT3G23660, AT5G24060, AT5G45630, AT1G44960, AT5G45113, AT1G32600, ABO5, AT1G72390,
AT1G73180, AT3G50850, AT1G34420, AT2G28920, AT5G64552, AT5G01030, UGT72E1, SMO1-2, AT5G22210, AT3G55520, MIR158b, PETE1, ACS11, LPAT2, AT5G67020, AT1G03982, AT2G45910, AT1G10810, AT3G21320, RTNLB13, AT5G64430, GRP23, AT3G01513, NTMC2T2.1, AT5G51310,
AT5G58800, BEL10, GSTU8, AT3G26050, AT1G59800, AT5G67200, TGA7, SUMO1, AT5G52180, AT1G01400, MEE50, AT2G02050, AT5G20580, AT2G22820, AT2G33350, AT5G17730, KUP5, MAPKKK7, TBL9, AT4G03450, ARAD2, AT1G23149, AT4G07740, AT5G05330, ZIGA4,
CYP79B3, PRHA, AT4G32295, TAG1, AT5G11870, AT4G10970, AT5G02050, MAPKKK14, AT4G15020, AT2G20360, AT2G46300, RRTF1, AT4G08550, AT1G26665, SPX1, AT5G10830, AT1G08005, AT2G32320, AT5G16285, AT1G29270, RABA4B, AT5G23760, AT2G29180, AT5G17847, AT5G39450,
AT4G11355, AT1G12663, AT3G09010, AT3G49310, AT1G73170, IAA19, CLE42, AT2G46360, CIPK25, AT5G03050, EXPA9, AT1G05860, AT5G47250, HA5, PAP29, CML37, AT3G52860, BIP1, SNRK2.3, AT3G47370, AT5G47190, LHY, BBX27, GRF5, AT1G64260,
AT1G01990, APG5, AT2G43390, AT5G08270, AT1G12064, RD2, AT4G39610, PPD1, ACR11, AT1G34500, AT3G52040, emb2731, AT3G56600, UTR3, AT1G52325, ABCC1, CESA1, AT3G44590, AT1G33430, AT5G35100, AT5G25290, AT1G51560, CDKE;1, AT4G29905, SUR1,
PUB29, AT3G01170, AT4G33040, ATGSTF13, AT1G35183, AT2G41710, AT3G13335, CYP71A13, NIP1;2, MYB30, AT4G16270, AT4G31290, AAE7, AT2G28200, AT3G04830, MEE31, RPS2, AT1G28610, AT4G21820, MGT7, NDT2, AT3G16117, KIN11, ABCB21, TIL,
AT1G64020, AT3G23060, TPS1, AT2G22080, AT4G08630, SLK2, HYR1, AT2G41020, RTFL6, AT5G40847, AT5G21125, PHO1, SK16, AT4G01455, AT1G66110, AT5G46320, ATCSLB05, AT2G37290, AT5G19151, CCOAMT, OPCL1, AT5G22840, PARP1, AT1G60200, AT1G28135,
AT1G50980, PHE1, AT5G54365, AT1G22180, AT2G37585, CPK17, AT1G07990, AT2G20420, AT1G04350, ABCB7, AT1G69800, AT3G58200, AT5G04270, AT4G15061, AT1G75280, AT2G40350, AT3G02330, RPK1, WIT2, GLU2, AT2G28720, AAE5, GRF8, ARD3, LCR75,
AT1G72230, AT3G03550, PAO2, AT1G74400, AT1G21610, AT5G57747, AT1G64340, AT5G44010, GDPD5, ALPHA-VPE, ABIL1, AT2G39670, AT1G09510, MYB39, CK1, AT1G65130, AT4G01860, PCME, SYP122, NPR4, TET16, SHP2, EDM2, GGT3, AT3G60730,
AT5G17750, AT4G38401, AT4G21920, AT1G16790, AT2G01275, AT1G32710, SEC22, SAH7, AT2G42955, AT5G13760, AT2G35920, AT2G39280, AT4G16190, DELTA-VPE, AT5G66740, AT3G24535, AT1G29870, ML4, RLP26, AT5G07870, CYP91A2, OPR1, THFS, AT4G17200, AT4G11320,
AT1G77405, FUC95A, NCED5, LCR37, AT5G06480, AT3G07910, SPK1, AT1G14130, UMAMIT27, AT1G53620, AFB4, AT2G34380, CP1, AT2G15320, AT5G67220, AT4G38030, GH3.4, MIR405a, HINT 2, AT1G76010, AT3G62960, AT1G76110, AT3G05937, EMB2271, GAUT3,
UMAMIT7, AT5G44569, PCAP1, AT3G58640, AT3G14710, UGT88A1, AT1G22440, MCM4, NAGK, AT1G26090, ADPG1, SWI2, AT4G24160, CYP714A1, AT5G07940, BT2, AT3G22235, NPG1, RGL1, AT5G59740, AT3G63510, SDG14, MEE66, AT3G15520, MP,
AT2G25310, GLYI8, AT2G20635, TTL3, AT5G24040, SOL1, AT1G15770, AT1G48960, AT1G76480, ASIL2, DHDPS1, AT3G14170, AT5G22140, AT4G36515, AT3G49140, AT3G56350, AT5G07090, MIR404, GSTU7, ERF-1, FRS3, AT1G76570, AT1G70280, ATPXG2, AT5G38520,
AT1G77932, CLPR4, SERAT2;1, AT5G49555, ABO3, AT1G66290, BAG7, TROL, AT3G52730, AT1G33820, DVL21, FLA10, AT4G36850, AT2G11851, AT1G70420, AT3G59940, GSTU22, AT3G03410, CYP704B1, AT5G54830, Hrd1B, AT5G38790, AT5G28190, AT1G76600, HON4,
ERF2, BBX28, AT2G17043, AT4G01030, PRA1.B3, NPC2, AT1G27240, AT3G44400, KIN10, AT3G11530, AT5G54165, AT4G23530, AT5G25280, AT5G51830, BBX12, SCP2, c-NAD-MDH1, AT1G45160, VGDH2, NF-YA7, AT1G03050, AT2G38250, SAR3, AT1G15840, AT1G63950,
CSLB02, AT3G11165, AT1G06240, MMZ2, AT5G10980, AT3G17640, AT5G42570, AT5G18430, WOX10, AT1G55525, AT2G36360, AT5G16090, AT3G49820, AT2G39500, AT5G39970, AT4G19925, AT1G73110, CML23, bHLH115, AT2G18193, DGK6, AT1G59570, AT3G28900, AT2G34350, AT2G39870,
STP9, EDR2, MAC5B, AT2G17695, AT5G03010, CUC1, KNAT4, AT4G18080, AT5G15660, AT5G62770, AT3G23700, RPS15AD, YCF37, AE7, AT3G50650, AT5G57210, AT4G02190, PLAT2, AT3G26235, AT1G65250, NF-YA6, AT3G20820, AT2G14290, AT1G26400, RAP2.10,
AT2G24130, AT5G24370, ACD2, AT2G14460, AT5G43211, GSTL1, PMP, AT1G75730, AT5G15815, NRAMP3, Cand6, CSLC6, AT1G21670, AT1G09310, UPL7, AT1G19880, IDH-V, CCR1, EXPA21, AT4G01355, AT1G62181, AT1G15530, LECRKA4.3, ASP3, AT4G38410,
AT1G49850, ATS1, AT1G67900, AT1G69150, AT3G07150, RLP20, AT1G27160, AT4G20230, AT5G42060, AT3G13670, IPK1, AT5G37690, AT4G16380, AT2G43110, GRP17, AT2G23067, AT1G06010, PANC, AT2G23120, LPAT5, AT5G03980, AT5G24155, AT4G07666, AT5G62580, AT1G63880,
VAMP725, KPHMT1, AT3G59500, PUR5, AT3G17152, MUR3, FCLY, GDI2, BRXL4, GDH2, FBS2, UBC18, AT1G02990, KAI2, AT1G69470, AT4G29580, AT5G46130, AT3G17830, AT4G12830, AT3G27250, AT3G28490, AT4G23493, AT5G22794, AT5G39240, NHD1,
AT1G26773, AT3G51200, AT4G02450, AT5G26160, AT5G11710, AT3G62780, DCF, AT2G19680, U2.3, AT2G28060, AGT2, TCH2, AT5G05220, AT2G47740, AT2G40600, THIC, AT5G63100, ATK3, AT3G04732, SBTI1.1, RTFL4, PEX11B, AT2G21810, CSLA11, AT3G01920
